Organism: Mus musculus
Source: singleCellBase
Tissue: Brain

Markers, PMID 31341285 (2):
- Lhx5 (LIM homeobox protein 5)
- Pax2 (paired box 2)

Cell type: Gaba intermediate cells (gaba int), Brain
Papers: Resolving medulloblastoma cellular architecture by single-cell genomics
